# peptidyl-proline hydroxylation to 4-hydroxy-L-proline

Organism: Homo sapiens
Source: Harmonizome dataset GO Biological Process Annotations 2023
Set type: biological process
Association: gene-biological process associations from curated gene annotations
Measurement: association by literature curation

The modification of peptidyl-proline to form 4-hydroxy-L-proline; catalyzed by procollagen-proline,2-oxoglutarate-4-dioxygenase. (Gene Ontology, GO_0018401)

Genes (8):
- P4HB (prolyl 4-hydroxylase subunit beta)
- P4HA2 (prolyl 4-hydroxylase subunit alpha 2)
- P4HTM (prolyl 4-hydroxylase, transmembrane)
- P4HA1 (prolyl 4-hydroxylase subunit alpha 1)
- P4HA3 (prolyl 4-hydroxylase subunit alpha 3)
- EGLN3 (egl-9 family hypoxia inducible factor 3)
- EGLN2 (egl-9 family hypoxia inducible factor 2)
- EGLN1 (egl-9 family hypoxia inducible factor 1)

Link: http://amigo.geneontology.org/amigo/term/GO_0018401
